# GOBP_POSITIVE_REGULATION_OF_LYASE_ACTIVITY

Organism: Mus musculus
Source: MSigDB 2026.2.Mm, GO biological process

positive regulation of lyase activity

Members (25):
Adrb1 Adcy3 Akap5 Fxn Calca Stim1 Guca1a Adcyap1 Cacna1c Adcy7 Vipr2 Acr Lhcgr Adcy2 Hpca Cacna1d Gnal Adcy1 Orai1 Timp2 Nf1 Drd1 Adcy4 Adora2b Ghrhr

Exact source: GO:0051349
